GO term: L-arginine transmembrane transport
Species: Sus scrofa
Database: Gene Ontology annotations
Description: The directed movement of L-arginine across a membrane.
Identifier: GO:1903826
Parent terms: is a L-alpha-amino acid transmembrane transport; is a basic amino acid transmembrane transport
Child terms with annotated genes: L-arginine import across plasma membrane (2)
Aspect: biological process
Evidence codes: IBA biological aspect of ancestor; IEA electronic annotation; ISS sequence or structural similarity

Genes annotated directly (3):
- SLC66A1 (solute carrier family 66 member 1): involved in, IBA; IEA
- SLC7A2 (solute carrier family 7 member 2): involved in, ISS
- TMEM44 (transmembrane protein 44): involved in, IBA

Genes annotated directly: involved in, IEA (7):
- CLN3 (CLN3 lysosomal/endosomal transmembrane protein, battenin)
- LOC100523609 (cationic amino acid transporter 3)
- LOC100628233 (cationic amino acid transporter 3-like)
- SLC25A15 (solute carrier family 25 member 15)
- SLC38A9 (solute carrier family 38 member 9)
- SLC7A1 (solute carrier family 7 member 1)
- SLC7A3 (solute carrier family 7 member 3)

Further genes annotated to more specific terms (1):
- SLC22A2 (solute carrier family 22 member 2)
